STK38 (serine/threonine kinase 38)
Homo sapiens, KEA3, GTEx.coexp library

Content: genes co-expressed with the kinase across GTEx samples

Co-expressed genes (300):
ACAP2, ADAM8, ADGRE2, AGTRAP, ALG6, ALOX5, ALPK1, ANXA2R, AOAH, AP5B1, APBB1IP, APOBEC3A, APOBR, ARHGAP15, ARHGAP25, ARHGAP27, ARHGAP30, ARHGAP45, ARHGAP9, ARHGDIB, ARL11, ARMC7, ARPC1B, ARPC2, ARPC4,
ARPC5, ATG16L2, ATP11B, B3GNT8, BAK1, BAZ1A, BCL10, BIN2, BST1, C14orf93, C16orf54, C19orf38, C5AR2, C6orf47, CACNA2D4, CAP1, CAPZA1, CARD16, CARD6, CARD8-AS1, CASP1, CASP10, CASP2, CASP4, CASP5,
CASP8, CCR2, CD2, CD300LF, CD33, CD3G, CDA, CDC42, CDC42SE1, CEACAM3, CFP, CHFR, CHIC2, CIDEB, CKLF, CLEC4A, CLEC7A, CLIC1, CLN3, CMTM6, CNN2, COP1, CPPED1, CR1, CRLF3,
CSF2RA, CSF2RB, CSK, CTSS, CYBA, CYBC1, CYTH4, DBNL, DCLRE1C, DDX60L, DEF6, DENND2D, DOK3, DPEP2, E2F2, ELF1, ELF4, EMB, EVI2B, FAM157A, FCGR2A, FCGRT, FFAR2, FGD3, FGR,
FKBP15, FPR2, FRAT2, FYB1, GAPT, GDAP2, GDPD3, GIMAP2, GLIPR2, GMFG, GMIP, GNB2, GPR141, GPR171, GPR65, GPSM3, GRAP2, GRK6, GRN, H3-3A, HAUS4, HBB, HCK, HLA-B, HLA-C,
HPSE, HSD17B11, IFNGR2, IGSF6, IKZF1, IL10RB, IL17RA, IL4R, IMPDH1, IRAK4, IRF2, ITGAM, ITGB2, JAK3, JAML, KCNE3, LILRA1, LILRA2, LILRA6, LILRB3, LIMK2, LINC00528, LINC00649, LINS1, LITAF,
LRP10, LRRC25, LRRC57, LYST, MACROH2A1, MAP3K11, MAP3K3, MAPK14, MAX, MBOAT1, MCTP2, MEFV, MLKL, MOB3A, MS4A4E, MVP, MXD3, MYD88, MYO1F, N4BP1, NAAA, NADK, NADSYN1, NAGA, NBEAL2,
NCF2, NCF4, NDST2, NFE2, NHSL2, NLRP12, NMI, NUMB, OSCAR, OSTF1, PARP4, PELATON, PGD, PGS1, PIK3CG, PIK3R5, PLBD1, PPM1F, PPM1M, PPP1R18, PPP4C, PRR13, PSMB8, PSMB8-AS1, PSTPIP1,
PTAFR, PTPRC, PXN, PYCARD, PYGL, RAB32, RAB35, RAB8A, RASGRP4, RGS19, RHOG, RIN3, RIPK3, RIT1, RNASEL, RNF135, RNF149, RNPEP, RNPEPL1, RP2, RPS6KA1, RUFY1, S100A11, S100A9, S100Z,
S1PR4, SCAMP2, SCML4, SECTM1, SELPLG, SH3BGRL3, SH3BP1, SHKBP1, SIGLEC14, SIGLEC5, SIGLEC7, SIGLEC9, SIPA1, SIRPB1, SIRPB2, SIRT7, SLC12A9, SLC15A3, SNX20, SP1, SP110, SP140L, SPI1, SQOR, ST20,
STAT6, STK17B, STX10, STX3, STXBP2, SULT1B1, SYK, TAGAP, TAGLN2, TALDO1, TBC1D10C, TBXAS1, TEPSIN, TET2, THEMIS2, TIPE2, TLDC2, TLE3, TLR1, TLR5, TLR6, TLR8, TMEM150B, TMEM71, TNFRSF10A,
TNFRSF10C, TNFRSF1A, TNFSF8, TRADD, TRAF3IP3, TRIM14, TRIM21, TRIM25, TRIM38, TSPAN14, TSPO, TYROBP, UNC13D, UNC93B1, USP15, VASP, VAV1, VIM-AS1, WAS, WDR55, ZBTB34, ZDHHC18, ZDHHC7, ZNF101, ZNF394
